# Hepatocyte, Bile duct

Organism: Homo sapiens
Source: CellMarker 2.0
Tissue: Bile duct
Condition: normal

Marker genes (1):
- ALB (albumin): experiment (PMID 30561836)

Cell Ontology: CL:0000182
Papers: Bile-Derived Organoids From Patients With Primary Sclerosing Cholangitis Recapitulate Their Inflammatory Immune Profile. Hepatology (Baltimore, Md.) 2019 (PMID 30561836)
